# iodide transmembrane transporter activity

Organism: Rattus norvegicus
Source: Gene Ontology annotations
Aspect: molecular function
Evidence codes: IBA biological aspect of ancestor; IDA direct assay; IEA electronic annotation; IMP mutant phenotype; ISO sequence orthology; ISS sequence or structural similarity

Enables the transfer of iodide ions from one side of a membrane to the other.

Genes annotated directly (5):
- Ano1 (anoctamin 1): enables, IEA; ISO
- Mfsd8 (major facilitator superfamily domain containing 8): enables, IBA; IEA; ISO
- Slc26a4 (solute carrier family 26 member 4): enables, IDA PMID:12107249; IDA PMID:26791486; IEA; ISO
- Slc5a5 (solute carrier family 5 member 5): enables, IMP (has target start location external side of plasma membrane; has target end location cytoplasmic side of plasma membrane; occurs in plasma membrane) PMID:18339708; ISO
- Slc5a6 (solute carrier family 5 member 6): enables, ISS; IEA; ISO

Identifier: GO:0015111
Parent terms: is a monoatomic anion transmembrane transporter activity
Child terms with annotated genes: sodium:iodide symporter activity (1)
